Set: HP_PERIVENTRICULAR_LEUKOMALACIA
Species: Homo sapiens
Database: MSigDB 2026.2.Hs, Human Phenotype Ontology
Description: Periventricular leukomalacia. Periventricular leukomalacia is characterized by diffuse injury of deep cerebral white matter, accompanied in its most severe form by focal necrosis. The neuropathologic hallmarks of PVL are microglial activation and focal and diffuse periventricular depletion of premyelinating oligodendroglia. [PMID:16808630, PMID:18852342, PMID:28406931]
Exact source: HP:0006970

Members (62):
AARS1, AARS2, AFG2B, AHDC1, AMPD2, ARHGAP31, ARID2, ASL, ATXN7L3, BRF1, CARS1, CDK13, CLCN4, CNTNAP2, CTCF, DBR1, DDHD2, DLL4, DOCK6, EDEM3, EOGT, ERCC2, ERCC3, ESAM, FAM177A1,
FCSK, GTF2E2, GTF2H5, HK1, IKBKG, KDM5A, LONP1, MED16, MORC2, MPLKIP, MPV17, NDUFC2, NOTCH1, NRCAM, NRROS, OPA1, OTX2, PC, PDHA1, PDHB, PPFIBP1, PRR12, PUF60, RBPJ, RNF113A,
RNU4-2, RNU5B-1, SON, SPOUT1, TARS1, TBCK, TET3, TPRKB, TRMT1, UNC13A, USP7, ZFX
